Pathway: Transaldolase Deficiency
Species: Mus musculus
Database: SMPDB, Enrichment Map gene sets
Identifier: SMP0120804
Note: members projected from human orthologs

Genes (10):
Aldoa, Fbp1, G6pdx, Gpi1, Pfkl, Prps1, Rbks, Rpia, Taldo1, Tkt
